Organism: Danio rerio
Source: Alliance of Genome Resources disease annotations
Evidence codes: IEA electronic annotation

Associated genes (1):
- pkp2 (plakophilin 2): implicated via orthology, IEA based on PKP2 (Hsa)

Disease: arrhythmogenic right ventricular dysplasia 9
An arrhythmogenic right ventricular dysplasia that has material basis in heterozygous mutations in the PKP2 gene on chromosome 12p11.
Identifier: DOID:0110077
Synonyms: arrhythmogenic right ventricular cardiomyopathy 9; arrhythmogenic right ventricular cardiomyopathy, type 9; ARVC9; ARVD9; familial arrhythmogenic right ventricular dysplasia 9
Parent terms: is a arrhythmogenic right ventricular cardiomyopathy; is a autosomal dominant disease
